Organism: Homo sapiens
Source: GenCC gene-disease validity submissions

Genes (1):
- SLC27A4 (solute carrier family 27 member 4): strong (autosomal recessive, Genomics England PanelApp); strong (autosomal recessive, Labcorp Genetics (formerly Invitae)) PMID:19631310 PMID:21450060; supportive (autosomal recessive, Orphanet) PMID:19631310; strong (autosomal recessive, PanelApp Australia) PMID:19631310 PMID:21856041; 1 more

Disease: ichthyosis prematurity syndrome
Identifier: MONDO:0012089
